Disease: Fibrous skin tumor of tuberous sclerosis
Species: Homo sapiens
Database: DisGeNET, all sources
UMLS: C0265319
Class: Neoplastic Process

Score 0.3 or more (3):
IFNG, TSC1, TSC2

Score 0.1 to 0.3 (17):
MEN1, AKT1, MSH6, HRAS, KRAS, KRT17, MLH1, MSH2, NRAS, PIK3CA, PLCD1, PTEN, SDHB, SDHC, SDHD, SEC23B, KLLN
